Rubella virus strain BRDII: curated Gene Ontology annotations
Source: UniProt-GOA
Evidence codes: ISS sequence or structural similarity

host cell Golgi membrane (cellular component, GO:0044178)
- Q6X2U1 (Structural polyprotein): located in, ISS

host cell cytoplasm (cellular component, GO:0030430)
- Q6X2U2 (Non-structural polyprotein p200): located in, ISS

host cell membrane (cellular component, GO:0033644)
- Q6X2U2: located in, ISS

host cell mitochondrion (cellular component, GO:0033650)
- Q6X2U1: located in, ISS

virion membrane (cellular component, GO:0055036)
- Q6X2U1: located in, ISS

5'-3' RNA polymerase activity (molecular function, GO:0034062)
- Q6X2U2: enables, ISS

ATP hydrolysis activity (molecular function, GO:0016887)
- Q6X2U2: enables, ISS

ribonucleoside triphosphate phosphatase activity (molecular function, GO:0017111)
- Q6X2U2: enables, ISS
